# TNFSF1

Organism: Rattus norvegicus
Source: Institute of Bioinformatics, Enrichment Map gene sets
Note: members projected from human orthologs

Genes (13):
- Akt1 (AKT serine/threonine kinase 1)
- Ikbkg (inhibitor of nuclear factor kappa B kinase regulatory subunit gamma)
- Jun (Jun proto-oncogene, AP-1 transcription factor subunit)
- Lta (lymphotoxin alpha)
- Ltbr (lymphotoxin beta receptor)
- Nfkb1 (nuclear factor kappa B subunit 1)
- Nfkb2 (nuclear factor kappa B subunit 2)
- Nfkbia (NFKB inhibitor alpha)
- Rela (RELA proto-oncogene, NF-kB subunit)
- Tnfrsf14 (TNF receptor superfamily member 14)
- Tnfrsf1a (TNF receptor superfamily member 1A)
- Tnfrsf1b (TNF receptor superfamily member 1B)
- Traf3 (Tnf receptor-associated factor 3)
